# resistance to chemicals: decreased (fenpropidin)

Organism: Saccharomyces cerevisiae S288C
Source: Saccharomyces Genome Database phenotype annotations

Genes whose perturbation gives this phenotype (1):
- ERG24 (delta(14)-sterol reductase): unspecified, classical genetics, increased sensitivity to tridemorph relative to the wt strain PMID:41034419

Parent terms: is a resistance to chemicals: decreased
